# pear-shaped vegetative cell

Organism: Schizosaccharomyces pombe
Source: PomBase single-locus phenotype annotations

A cell morphology phenotype in which a cell is shaped in the form of a pear in the vegetative growth phase of the life cycle. One end is rounded, while the other resembles an end of a normal rod-shaped cell. The normally shaped end has the same diameter as a wild-type cell.

Genes whose perturbation gives this phenotype (22):
- myo52 (myosin type V): myo52delta (deletion, microscopy) PMID:23051734
- shk1 (PAK-like kinase Shk1): shk1+ (wild_type, Overexpression, microscopy) PMID:9660818
- par1 (serine/threonine protein phosphatase PP2A regulatory subunit B-56 Par1): par1delta (deletion, microscopy) PMID:11514436
- bgs1 (primary septum and spore wall linear 1,3-beta-glucan synthase catalytic subunit Bgs1): cps1-12 (unknown, microscopy) PMID:9401022
- alg3 (dolichol-P-Man-dependent alpha(1-3) mannosyltransferase Alg3): alg3delta (deletion, microscopy) PMID:20854854
- mis3 (rRNA-processing protein Mis3): mis3-224 (amino_acid_mutation, microscopy) PMID:10947840
- pxl1 (paxillin-like protein Pxl1): pxl1N-ppb1 (fusion_or_chimera, Not assayed or wild type, microscopy) PMID:30332655
- kin1 (MARK/PAR-1 kinase Kin1): kin1::LEU2 (disruption, Not assayed or wild type, microscopy) PMID:2236039
- end4 (clathrin adaptor End4): end4delta (deletion, microscopy) PMID:15827087
- shk2 (PAK-like kinase Shk2): shk2+ (wild_type, Overexpression, microscopy) PMID:9660818
- ags1 (cell wall alpha-1,3-glucan synthase Ags1): mok1- (unknown, Not assayed or wild type, microscopy) PMID:12673626; ags1+ (wild_type, Overexpression, cell growth assay) PMID:10087262; ags1-1 (nucleotide_mutation, Not assayed or wild type, microscopy) PMID:9689051
- fim1 (fimbrin): fim1delta (deletion, microscopy) PMID:11294907; fim1delta (deletion, microscopy) PMID:11694585
- cki2 (serine/threonine protein kinase (CK1 family) Cki2): cki2+ (wild_type, Overexpression, microscopy) PMID:8163505
- meu29 (protein meu29): meu29delta (deletion, microscopy) PMID:23173672
- aah3 (GPI-anchored glycosyl hydrolase family 13 protein): aah3delta (deletion, cell growth assay) PMID:40668835
- omh6 (alpha-1,2-mannosyltransferase Omh6): omh6delta (deletion, microscopy) PMID:19054127
- ckb1 (CK2 family regulatory subunit Ckb1): ckb1::ura4+ (disruption, Null, microscopy) PMID:8264625
- bgs4 (cell wall and secondary septum 1,6 branched 1,3-beta-glucan synthase catalytic subunit Bgs4): pbr1-6 (amino_acid_mutation, Not assayed or wild type, microscopy) PMID:21115488
- cwg2 (geranylgeranyltransferase type 1 beta subunit Cwg2): cwg2-1 (amino_acid_mutation, Not assayed or wild type, microscopy) PMID:9781874
- pab1 (serine/threonine protein phosphatase PP2A regulatory subunit B-55 Pab1): pab1::ura4+ (disruption, Not assayed or wild type, microscopy) PMID:9078365
- gms1 (Golgi UDP-galactose transmembrane transporter Gms1): gms1delta (deletion, microscopy) PMID:22988247; gms1delta (deletion, microscopy) PMID:11447596
- nak1 (PAK-like kinase Nak1): orb3-167 (nucleotide_mutation, Not assayed or wild type, microscopy) PMID:15731009

Further genes annotated to more specific terms (23):
ssn6, trm112, cdc42, pck2, mcs6, pmr1, efc25, ogm1, mnn9, pub1, och1, sum1, cys11, ras1, rga6, anp1, btn1, SPOM_SPBC19C2.10, ogm4, aur1, mtq2, cdt1, pol1

Identifier: FYPO:0001120
Synonyms: cell morphology, pear shaped during vegetative growth; ice cream cone-shaped cell during vegetative growth; pear-shaped cell during vegetative growth
Parent terms: is a pear-shaped cell; is a abnormal vegetative cell shape
Child terms with annotated genes: viable pear-shaped vegetative cell (15); inviable pear-shaped vegetative cell (8); swollen pear-shaped vegetative cell (7); pear-shaped vegetative cell with actin localized to rounded end (1)
